# response to hydrostatic pressure (GO:0051599)

Organism: Homo sapiens
Source: miEAA, GO Annotations indirect mature

microRNAs (27):
- hsa-miR-6734-3p
- hsa-miR-6752-3p
- hsa-miR-938
- hsa-miR-21-5p
- hsa-miR-190a-3p
- hsa-miR-642a-5p
- hsa-miR-6072
- hsa-miR-6806-5p
- hsa-miR-218-5p
- hsa-miR-5011-5p
- hsa-miR-6891-3p
- hsa-miR-1277-5p
- hsa-miR-92b-3p
- hsa-miR-7106-3p
- hsa-miR-7113-3p
- hsa-miR-6886-3p
- hsa-miR-452-3p
- hsa-miR-4747-3p
- hsa-miR-32-5p
- hsa-miR-4290
- hsa-miR-6083
- hsa-miR-423-5p
- hsa-miR-335-5p
- hsa-miR-1-3p
- hsa-miR-92a-3p
- hsa-miR-488-5p
- hsa-miR-18a-3p
